Gene list: proteolysis (GO:0006508)
Species: Caenorhabditis elegans
Database: WormEnrichr library GO Biological Process GeneRIF
Set type: genes linked to the term through PubMed papers that mention both

Genes (11):
- blmp-1 (B lymphocyte-induced maturation protein 1 homolog)
- ced-3 (Cell death protein 3 subunit p17)
- dre-1 (F-box domain-containing protein;F-box protein dre-1)
- gsnl-1 (Gelsolin-like protein 1)
- lin-28 (Protein lin-28)
- memi-1 (MEiosis-to-MItosis transition associated)
- oaz-1 (Ornithine decarboxylase antizyme)
- swip-10 (Metallo-beta-lactamase domain-containing protein 1)
- sys-1 (Beta-catenin homolog sys-1)
- ubr-1 (E3 ubiquitin-protein ligase ubr-1)
- zyg-11 (Early embryogenesis protein zyg-11)
